Organism: Caenorhabditis elegans
Source: WormBase anatomy annotations

Genes expressed here (1):
- pnc-1 (nicotinamidase): WBPaper00035288

Structure: Z1.papappap
Dorsal uterus; cell of pedigree Z1.papappap.
Identifier: WBbt:0004113
Parent terms: is a gon herm dut; is a uv2
